double-strand break repair (GO:0006302)
Drosophila melanogaster, FlyEnrichr library GO Biological Process 2018

Set type: genes annotated to a Gene Ontology biological process

Genes (54):
Nup107, RPA3, PolA1, Sem1, mu2, qjt, spn-A, mei-41, Rad60, mio, Nse1, PolH, EndoGI, hdm, RPA1, RecQ4, Snm1, Hus1-like, Xrp1, Aptx, Brca2, vtd, Ku80, mms4, mei-9,
Ddx1, Irbp, CG6171, Irbp18, Su(var)2-10, PolZ1, Fancm, Blm, spag4, CycG, RecQ5, mre11, Nup160, Nipped-B, spel1, koi, Tctp, dgrn, okr, spn-D, nbs, mus201, CG14803, spn-B, gkt,
Gen, Top3alpha, Caf1-180, rad50
